Organism: Aspergillus nidulans FGSC A4
Source: Gene Ontology annotations
Aspect: biological process
Evidence codes: IBA biological aspect of ancestor; IEA electronic annotation

Genes annotated directly: involved in, IEA (22):
- pim1
- pup3 (proteasome core particle subunit beta 3)
- ANIA_03493 (proteasome core particle subunit beta-6-like protein)
- ANIA_04557 (ATP-dependent metallopeptidase FtsH/Yme1/Tma family protein)
- ANIA_05793 (proteasome core particle subunit alpha 7)
- skpA (SCF ubiquitin ligase subunit skpA)
- pup1 (proteasome core particle subunit beta 2)
- pre8 (proteasome core particle subunit alpha 2)
- ANIA_05588 (i-AAA protease YME1)
- dscA (ubiquitin-protein ligase dscA)
- pre2 (proteasome core particle subunit beta 5)
- AN5812
- pre4 (proteasome core particle subunit beta 7)
- pre1 (proteasome core particle subunit beta 4)
- prs2 (proteasome core particle subunit alpha 1)
- pre9 (proteasome core particle subunit alpha 3)
- pre6 (proteasome core particle subunit alpha 4)
- prs3 (proteasome core particle subunit beta 6 inpE)
- pre5 (proteasome core particle subunit alpha 6)
- AN0122
- pre3 (proteasome core particle subunit beta 1)
- pup2 (proteasome core particle subunit alpha 5)

Genes annotated directly: involved in, IBA (9):
- ANIA_11218 (uncharacterized protein)
- ANIA_08044 (a-pheromone processing metallopeptidase Ste23)
- ANIA_07491 (ubiquitin carboxyl-terminal hydrolase)
- ANIA_00349 (putative ATP-dependent Clp protease)
- ANIA_07733 (amidase)
- cym1 (pitrilysin family metalloprotease cym1)
- ANIA_10986 (M20 family metallopeptidase)
- ANIA_04074 (GID4/VID24 family protein)
- cps1 (Gly-Xaa carboxypeptidase)

Further genes annotated to more specific terms (198):
ANIA_03003, ANIA_05186, ANIA_10020, rpt4, vps27, cdc48, snf7, ANIA_10394, ANIA_03716, ANIA_08341, hulA, ANIA_10877, culA, uvsJ, rpt1, ANIA_05192, ANIA_02072, ANIA_10722, hse1, ANIA_07047, ANIA_02000, ANIA_01700, sec13, ANIA_06164, ANIA_03733,
ANIA_10129, ANIA_06136, ANIA_06354, ANIA_10206, ANIA_02325, ANIA_03999, ANIA_02212, ANIA_01282, ANIA_04236, rpnL, ANIA_03057, grrA, ANIA_06898, ANIA_04272, ANIA_11163, ANIA_03711, ANIA_01982, ANIA_00905, ANIA_06179, ANIA_09113, ANIA_07037, ANIA_00819, ANIA_02213, samB, ANIA_10228,
ANIA_01995, ANIA_08002, png1, ANIA_10307, ANIA_07422, ANIA_10008, ANIA_00770, ANIA_02162, ANIA_06908, ANIA_05774, ANIA_00831, ANIA_05351, ANIA_02238, ANIA_05906, ANIA_03449, ANIA_02267, ANIA_00810, ANIA_00436, bimA, rpn8, ANIA_10672, ANIA_05185, ANIA_03566, fyv10, ANIA_03923,
ANIA_02972, ANIA_02442, ANIA_04800, ANIA_01179, ANIA_10185, ANIA_05710, AN10778, ANIA_01197, ANIA_03453, ANIA_05451, ANIA_02761, ANIA_05668, ANIA_06086, ANIA_05748, ANIA_10337, ANIA_00814, ANIA_02148, ANIA_04754, csnC, ANIA_11149, ANIA_10769, ANIA_05133, ANIA_09437, ANIA_06250, ANIA_11102,
ANIA_00226, ANIA_05235, ANIA_05209, ANIA_10519, ANIA_03111, ANIA_08844, ANIA_07579, ANIA_01293, mns1B, clxA, ANIA_11164, ANIA_05721, ANIA_07501, ANIA_01746, ANIA_06905, ANIA_08258, rpt3, hrdA, ANIA_02965, ANIA_00557, ANIA_03939, ANIA_02507, ANIA_00883, ANIA_08017, ANIA_05675,
ANIA_04237, ANIA_07704, ANIA_01850, ANIA_02413, ANIA_04162, ANIA_02210, ANIA_00911, mndA, bipA, tom1, ANIA_02861, ANIA_06913, ANIA_00329, ANIA_10556, ANIA_00596, ANIA_03061, cpcB, ANIA_01922, ANIA_04872, ANIA_07029, ANIA_10241, ANIA_07338, ANIA_06988, sts1, ANIA_00777,
sconB, ANIA_01362, ANIA_02304, ANIA_02521, ANIA_05495, ANIA_00551, ANIA_02731, ANIA_08909, ubaA, ANIA_06609, bro1, ANIA_01159, ANIA_05607, ANIA_07736, ANIA_07106, yos9, ANIA_03764, mndB, fes1, ANIA_08013, npl4, ANIA_07634, ANIA_06920, ANIA_10673, bimE,
ANIA_09320, ANIA_03689, ANIA_01761, ANIA_07431, ANIA_03054, creB, ANIA_05934, ANIA_04535, ANIA_01143, ANIA_01909, ANIA_08051, ANIA_00927, ANIA_04735, ANIA_10874, ANIA_02961, ANIA_02636, ANIA_01167, ANIA_07721, ubx1, ANIA_04492, ANIA_05157, ANIA_06854, ANIA_02045

GO term: protein catabolic process
The chemical reactions and pathways resulting in the breakdown of a protein by the destruction of the native, active configuration, with or without the hydrolysis of peptide bonds.
Identifier: GO:0030163
Synonyms: cellular protein breakdown; cellular protein catabolic process; cellular protein catabolism; cellular protein degradation; protein breakdown; protein catabolism
Parent terms: is a macromolecule catabolic process; is a protein metabolic process
Child terms with annotated genes: protein quality control for misfolded or incompletely synthesized proteins (22); glycoprotein catabolic process (12); proteasomal protein catabolic process (140); modification-dependent protein catabolic process (177)
